deoxyguanosine salvage
Dictyostelium discoideum, Gene Ontology annotations

Any process that generates deoxyguanosine from derivatives of it, without de novo synthesis.

Identifier: GO:0006180
Parent terms: is a deoxyguanosine biosynthetic process; is a purine deoxyribonucleoside salvage
Aspect: biological process
Evidence codes: IDA direct assay

Genes annotated directly (1):
- dgk (deoxyguanosine kinase): involved in, IDA PMID:17448496
